# WAY-322386

Organism: Homo sapiens
Source: Probes & Drugs

Targets (5):
- ALDH1A1 (aldehyde dehydrogenase 1 family member A1): biochemical pActivity 4.45
- HPGD (15-hydroxyprostaglandin dehydrogenase): biochemical pActivity 5.05
- NPC1 (NPC intracellular cholesterol transporter 1): biochemical pActivity 5.8
- RAB9A (RAB9A, member RAS oncogene family): biochemical pActivity 5.45
- SMN1 (survival of motor neuron 1, telomeric): biochemical pActivity 4.9
